negative regulation of calcium ion transmembrane transport (GO:1903170)
Mus musculus, miEAA, GO Annotations indirect mature

microRNAs (9):
- mmu-miR-124-3p
- mmu-miR-24-3p
- mmu-miR-26a-5p
- mmu-miR-324-3p
- mmu-miR-375-3p
- mmu-miR-425-5p
- mmu-miR-541-5p
- mmu-miR-712-5p
- mmu-miR-9-5p
